Gene-disease associations from all sources, text mining included, DisGeNET
Organism: Homo sapiens

Palmar hyperhidrosis: COL17A1, ITGB4, LAMA3, LAMB3, LAMC2
Palmar pit: ATP2A2, PTCH1, PTCH2, SUFU
Palmar reflex: TUBB3
Palmar telangiectasia: GPR35, LBR, MST1, TCF4, SOX18
Palmoplantar Hyperkeratosis And True Hermaphroditism: RSPO1
Palmoplantar Hyperkeratosis with Squamous Cell Carcinoma of Skin and Sex Reversal: RSPO1, SRY
Palmoplantar Keratoderma with Deafness: GJB2, TRNS1, COX1
Palmoplantar blistering: COL7A1, ITGB4, KRT5, KRT14
Palmoplantar cutis gyrata: FGFR2, B4GALT7
Palmoplantar keratoderma Nagashima type: SERPINB7
Palmoplantar keratosis with erythema and scale: DSP
Palmoplantar scaling skin: TGM1
Palpebral fissure narrowing on adduction: MAFB, SALL4
Palpebral thickening: NAA10
Panarteritis: IFNG
Panayiotopoulos Syndrome: KCNT1, SCN1A
Pancoast Tumor: POMC
Pancreas divisum: CFTR, PRSS1, SPINK1, CTRC
Pancreatic Agenesis, Congenital: PDX1, PTF1A
Pancreatic Duct Stenosis: SCT
Pancreatic Infection: TLR4, BTBD8
Pancreatic Intraductal Neoplasms: CTNNB1, SMAD4, PTEN, TP53
Pancreatic Intraductal Papillary Mucinous Neoplasm, Oncocytic-Type: KCNK16
Pancreatic Intraductal Papillary-Mucinous Adenoma: STMN1
Pancreatic Intraepithelial Neoplasia-1B: CCND1, CDKN1A, SMAD4, LMO4, SLC12A9
Pancreatic Somatostatinoma: EPAS1, IFNG, SST
Pancreatic Vipoma: MSH2
Pancreatic acinar atrophy: MB, MIR769, ERICD
Pancreatic aplasia: GATA6, LHX1, HNF1B
Pancreatic cancer, adult: AHR
Pancreatic carcinoma recurrent: SOAT1, SMUG1
Pancreatic carcinoma stage I: KRT19
Pancreatic enlargement: IGF1
Pancreatic islet cell adenoma: MEN1
Pancreatic islet cell tumors: SMAD4, MEN1, TSC2, VHL
Pancreatic malabsorption: CELA3B
Pancreatic neuroendocrine tumour metastatic: BRAF, CHGA, MTOR, KIT, SMUG1
Pancreatic pain: TRPV1, HMGB1, CXCL12, MIR1246
Pancreatic squamous cell carcinoma: CDKN2A, BRD4, NUTM1
Pancreatic steatosis: AQP7, GCG, MMP9, SERPINF1
